# negative regulation of sodium ion transmembrane transport

Organism: Homo sapiens
Source: Harmonizome dataset GO Biological Process Annotations
Set type: biological process
Association: gene-biological process associations from curated gene annotations
Measurement: association by literature curation

Any process that stops, prevents or reduces the frequency, rate or extent of sodium ion transmembrane transport. (Gene Ontology, GO_1902306)

Genes (7):
ATP1A2 CAMK2D COMMD1 DRD3 NEDD4L NHERF1 PRKCE

Link: http://amigo.geneontology.org/amigo/term/GO:1902306
